positive regulation of MHC class II biosynthetic process
Mus musculus, Gene Ontology annotations

Any process that activates or increases the frequency, rate or extent of the chemical reactions and pathways resulting in the formation of MHC class II.

Identifier: GO:0045348
Synonyms: positive regulation of major histocompatibility complex class II biosynthesis; positive regulation of major histocompatibility complex class II biosynthetic process; positive regulation of MHC class II anabolism; positive regulation of MHC class II biosynthesis; positive regulation of MHC class II formation; positive regulation of MHC class II synthesis
Parent terms: is a positive regulation of macromolecule biosynthetic process; is a regulation of MHC class II biosynthetic process
Regulates: positively regulates MHC class II biosynthetic process
Aspect: biological process
Evidence codes: IBA biological aspect of ancestor; IDA direct assay; IEA electronic annotation; IGI genetic interaction; IMP mutant phenotype; ISO sequence orthology; ISS sequence or structural similarity

Genes annotated directly (12):
- Cd40lg (CD40 ligand): involved in, ISO
- Cdk5r1 (cyclin dependent kinase 5, regulatory subunit 1): involved in, ISO
- Ciita (class II transactivator): involved in, IBA; ISO
- Ifng (interferon gamma): acts upstream of or within, IDA PMID:11027433 | involved in, IDA PMID:1845803; IDA PMID:2493384; IDA PMID:2502420; IGI with UniProtKB:P05067, UniProtKB:P49768 (occurs in microglial cell) PMID:26227742; 1 more
- Il10 (interleukin 10): acts upstream of or within, IDA PMID:11027433
- Il33 (interleukin 33): acts upstream of or within, IDA (occurs in bone marrow macrophage) PMID:26936882
- Il4 (interleukin 4): acts upstream of or within, IDA (positively regulates MHC class II biosynthetic process) PMID:10549626; IDA PMID:11027433
- Jak2 (Janus kinase 2): involved in, IGI with Ifng (occurs in microglial cell) PMID:26227742
- Rfx5 (regulatory factor X, 5 (influences HLA class II expression)): involved in, IEA; ISO
- Sirt1 (sirtuin 1): involved in, IEA; ISO
- Tlr4 (toll-like receptor 4): acts upstream of or within, IMP (positively regulates MHC class II biosynthetic process) PMID:10549626
- Xbp1 (X-box binding protein 1): involved in, ISS; ISO
